# HIRA (histone cell cycle regulator)

Organism: Homo sapiens
Source: TFLink, small-scale evidence

Targets (1):
- PLB1 (phospholipase B1): inferred by curator [TRRUST]; PMID 29087512, 9809417
